negative regulation of cytoplasmic translational initiation
Nakaseomyces glabratus CBS 138, Gene Ontology annotations

Any process that stops, prevents or reduces the frequency, rate or extent of cytoplasmic translational initiation.

Identifier: GO:1904689
Synonyms: down regulation of cytoplasmic translational initiation; down-regulation of cytoplasmic translational initiation; downregulation of cytoplasmic translational initiation
Parent terms: is a negative regulation of translational initiation; is a regulation of cytoplasmic translational initiation
Regulates: negatively regulates cytoplasmic translational initiation
Child terms with annotated genes: negative regulation of cytoplasmic translational initiation in response to stress (4)
Aspect: biological process
Evidence codes: IEA electronic annotation

Genes annotated directly (2):
- CAGL0D01826g: acts upstream of or within, IEA
- GCN2 (serine/threonine-protein kinase GCN2): acts upstream of or within, IEA

Further genes annotated to more specific terms (3):
- CAGL0L02915g
- CAGL0M08844g
- HOG1 (mitogen-activated protein kinase HOG1)
